# endothelin receptor activity

Organism: Sus scrofa
Source: Gene Ontology annotations
Aspect: molecular function
Evidence codes: IBA biological aspect of ancestor; IEA electronic annotation; ISS sequence or structural similarity

Combining with endothelin and transmitting the signal across the membrane by activating an associated G-protein; promotes the exchange of GDP for GTP on the alpha subunit of a heterotrimeric G-protein complex.

Genes annotated directly (2):
- EDNRA (endothelin receptor type A): enables, IEA; IBA
- EDNRB (endothelin receptor type B): enables, IEA; ISS; IBA

Identifier: GO:0004962
Parent terms: is a G protein-coupled peptide receptor activity
